Organism: Rattus norvegicus
Source: Gene Ontology annotations
Aspect: biological process
Evidence codes: ISO sequence orthology; ISS sequence or structural similarity

Genes annotated directly (2):
- Plppr4 (phospholipid phosphatase related 4): involved in, ISS; ISO
- Lipa (lipase A, lysosomal acid type): acts upstream of or within, ISO

Further genes annotated to more specific terms (16):
LOC134486712, Slc27a6, Slc27a2, Cd36, Abcc1, Stra6l, Rbp4, Slc27a4, Fabp1, Rps6kb1, Cd36l1, Slc2a1, Acsl3, Slc27a1, Slc27a5, Acsl1

GO term: lipid import into cell
The directed movement of a lipid from outside of a cell into a cell. This may occur via transport across the plasma membrane or via endocytosis.
Identifier: GO:0140354
Parent terms: is a lipid transport
Child terms with annotated genes: long-chain fatty acid import into cell (14); vitamin A import into cell (2)
